Organism: Mus musculus (genes given as human orthologs)
Source: Harmonizome dataset MPO Gene-Phenotype Associations
Set type: phenotype
Association: gene-phenotype associations from phenotyping studies of knockout mice
Measurement: association by various assays depending on phenotype

Genes (21):
TREX1, TPP1, ILF3, ARID4A, DRD2, RYR1, LMNA, NOS1, BRAF, DNM1L, FOXP2, PITX3, EPAS1, MECP2, CHD2, TLX3, EGR2, HCRT, PHOX2A, FOXD1, HIF1AN

Gene list: increased pulmonary respiratory rate
greater than the normal number of breaths per minute (Mammalian Phenotype Ontology, MP_0005573)
Link: http://www.informatics.jax.org/searches/Phat.cgi?id=MP:0005573
